EGR1
Homo sapiens, Enrichr library Transcription Factor PPIs

Set type: proteins that physically interact with the named protein or belong to its complex

Genes (35):
- IL1B (interleukin 1 beta)
- CSNK2A2 (casein kinase 2 alpha 2)
- CEBPB (CCAAT enhancer binding protein beta)
- PITX1 (paired like homeodomain 1)
- NFATC2 (nuclear factor of activated T cells 2)
- TP53 (tumor protein p53)
- JUN (Jun proto-oncogene, AP-1 transcription factor subunit)
- PFDN5 (prefoldin subunit 5)
- SNAI1 (snail family transcriptional repressor 1)
- SREBF2 (sterol regulatory element binding transcription factor 2)
- PRKACB (protein kinase cAMP-activated catalytic subunit beta)
- LEF1 (lymphoid enhancer binding factor 1)
- CDKN2A (cyclin dependent kinase inhibitor 2A)
- SP1 (Sp1 transcription factor)
- MDM2 (MDM2 proto-oncogene)
- CTNNB1 (catenin beta 1)
- NAB2 (NGFI-A binding protein 2)
- CDK5R1 (cyclin dependent kinase 5 regulatory subunit 1)
- NFATC1 (nuclear factor of activated T cells 1)
- AR (androgen receptor)
- SMAD3 (SMAD family member 3)
- CREBBP (CREB binding lysine acetyltransferase)
- SUMO1 (small ubiquitin like modifier 1)
- RELA (RELA proto-oncogene, NF-kB subunit)
- PSMA3 (proteasome 20S subunit alpha 3)
- ERBB3 (erb-b2 receptor tyrosine kinase 3)
- PTEN (phosphatase and tensin homolog)
- SRA1 (steroid receptor RNA activator 1)
- SF1 (splicing factor 1)
- NAB1 (NGFI-A binding protein 1)
- PIN1 (peptidylprolyl cis/trans isomerase, NIMA-interacting 1)
- ELK1 (ETS transcription factor ELK1)
- TCF4 (transcription factor 4)
- CSNK2A1 (casein kinase 2 alpha 1)
- EP300 (EP300 lysine acetyltransferase)
